GO term: keratinocyte differentiation
Species: Sus scrofa
Database: Gene Ontology annotations
Description: The process in which a relatively unspecialized cell acquires specialized features of a keratinocyte.
Identifier: GO:0030216
Synonyms: keratinocyte cell differentiation
Parent terms: is a epidermal cell differentiation; part of skin development
Child terms with annotated genes: keratinocyte development (5); keratinization (36)
Aspect: biological process
Evidence codes: IBA biological aspect of ancestor; IEA electronic annotation; ISS sequence or structural similarity

Genes annotated directly (4):
- CASP3 (caspase 3): involved in, IBA
- MED1 (mediator complex subunit 1): involved in, ISS; IEA
- LOC110255312 (keratin, type I cytoskeletal 14): involved in, IBA
- LOC110255272 (keratin, type I cytoskeletal 14-like): involved in, IBA

Genes annotated directly: involved in, IEA (20):
- ACER1 (alkaline ceramidase 1)
- ADAM9 (ADAM metallopeptidase domain 9)
- ANXA1 (annexin A1)
- ASAH1 (N-acylsphingosine amidohydrolase 1)
- BCR (BCR activator of RhoGEF and GTPase)
- CERS3 (ceramide synthase 3)
- CLIC4 (chloride intracellular channel 4)
- DSP (desmoplakin)
- EPHA2 (EPH receptor A2)
- IVL (involucrin)
- LORICRIN (loricrin cornified envelope precursor protein)
- MAFB (MAF bZIP transcription factor B)
- NFKBIZ (NFKB inhibitor zeta)
- POU2F3 (POU class 2 homeobox 3)
- SCEL (sciellin)
- SLC39A2 (solute carrier family 39 member 2)
- TXNIP (thioredoxin interacting protein)
- UGCG (UDP-glucose ceramide glucosyltransferase)
- WNT16 (Wnt family member 16)
- WNT5A (Wnt family member 5A)

Genes annotated directly: involved in, IBA; IEA (4):
TGM1, ST14, KRT10, TGM3

Further genes annotated to more specific terms (38):
A0A287BH52, A0A8W4FDM5, A0A8W4FMX5, ABCA12, CDH3, CDSN, EXPH5, IFT22, KDF1, KRT1, KRT2, KRT3, KRT4, KRT5, KRT71, KRT72, KRT73, KRT74, KRT75, KRT77, KRT78, KRT79, KRT80, KRT82, KRT84,
LOC100155249, LOC100523123, LOC100523670, LOC100524022, LOC100525573, LOC100621351, LOC100621639, LOC100621844, LOC100626722, LOC100737483, LOC102164968, LOC106507258, LOC110260665
